Organism: Homo sapiens
Source: Orphanet rare diseases and associated genes

Associated genes (1):
- CITED2 (Cbp/p300 interacting transactivator with ED-rich tail 2): disease-causing germline mutation(s), PMID:16287139

Disease: Atrial septal defect, sinus venosus type
Identifier: ORPHA:99105
Parent terms: is a Interatrial communication
